SBF2-AS1
Homo sapiens, miEAA, NPInter precursor

microRNAs (3):
hsa-mir-421, hsa-mir-320a, hsa-mir-6838
